Organism: Nakaseomyces glabratus CBS 138
Source: Candida Genome Database phenotype annotations

Genes whose perturbation gives this phenotype (2):
- GCN2 (serine/threonine-protein kinase GCN2): null, haploid, classical genetics PMID:40677213
- GCN4 (amino acid starvation-responsive transcription factor GCN4): null, haploid, classical genetics PMID:40677213

Phenotype: resistance to chemicals: decreased (amitrole)
Parent terms: is a resistance to chemicals: decreased
